Organism: Caenorhabditis elegans
Source: Gene Ontology annotations
Aspect: biological process
Evidence codes: IBA biological aspect of ancestor; IEA electronic annotation

Genes annotated directly (2):
- vps-8 (Vacuolar protein sorting-associated protein 8 central domain-containing protein;Vps8 domain-containing protein): involved in, IBA
- vps-41 (Vacuolar protein sorting-associated protein 41 homolog): involved in, IEA; IBA

GO term: endosomal vesicle fusion
The homotypic fusion of endocytic vesicles to form or add to an early endosome.
Identifier: GO:0034058
Synonyms: endosome vesicle fusion
Parent terms: is a vesicle fusion
